GO term: tRNA guanylyltransferase activity
Species: Saccharomyces cerevisiae S288C
Database: Gene Ontology annotations
Description: Catalysis of the posttranscriptional addition of a guanyl residue to the 5' end of a tRNA molecule; observed for His tRNAs.
Identifier: GO:0008193
Parent terms: is a RNA guanylyltransferase activity; is a catalytic activity, acting on a tRNA
Aspect: molecular function
Evidence codes: EXP inferred from experiment; IBA biological aspect of ancestor; IDA direct assay; IEA electronic annotation

Genes annotated directly (1):
- THG1 (tRNA guanylyltransferase): enables, IDA PMID:14633974; EXP PMID:16625026; EXP PMID:18366186; EXP PMID:24548272; 2 more
